Disease: complex cortical dysplasia with other brain malformations 3
Species: Xenopus laevis
Database: Alliance of Genome Resources disease annotations
Description: A complex cortical dysplasia with other brain malformations that has material basis in autosomal dominant inheritance of heterozygous mutation in the kinesin family member 2A (KIF2A) gene on chromosome 5q12.
Identifier: DOID:0090134
Synonyms: CDCBM3
Parent terms: is a autosomal dominant disease; is a complex cortical dysplasia with other brain malformations
Evidence codes: IEA electronic annotation

Associated genes (2):
- kif2a.L (kinesin heavy chain member 2A L homeolog): implicated via orthology, IEA based on KIF2A (Hsa)
- kif2a.S (kinesin heavy chain member 2A S homeolog): implicated via orthology, IEA based on KIF2A (Hsa)
